GO term: CRISPR-cas system
Species: Escherichia coli K-12
Database: Gene Ontology annotations
Description: A defense response of that serves to clear host cells of foreign DNA and RNA. It has three distinct stage: acquisition of foreign DNA by integration into CRISPR loci in the host chromosome, CRISPR RNA (crRNA) biogenesis, and target interference. CRISPR stands for Clustered Regularly Interspaced Short Palindromic Repeat, which describes the nature of the loci.
Identifier: GO:0099048
Parent terms: is a clearance of foreign intracellular nucleic acids
Aspect: biological process
Evidence codes: IBA biological aspect of ancestor; IDA direct assay

Genes annotated directly (7):
- cas1 (multifunctional nuclease Cas1): involved in, IDA PMID:27899566; IBA
- cas2 (CRISPR-associated endoribonuclease Cas2): involved in, IDA PMID:27899566
- casA (type I-E CRISPR system Cascade subunit CasA): involved in, IDA PMID:18703739
- casB (type I-E CRISPR system Cascade subunit CasB): involved in, IDA PMID:18703739
- casC (type I-E CRISPR system Cascade subunit CasC): involved in, IDA PMID:18703739
- casD (type I-E CRISPR system Cascade subunit CasD): involved in, IDA PMID:18703739
- casE (pre-CRISPR RNA endonuclease): involved in, IDA PMID:18703739

Complexes and other annotated entities (2):
- Cas1-Cas2 complex: involved in, IDA PMID:27899566
- Cascade complex: involved in, IDA PMID:18703739
